congenital dyserythropoietic anemia type IVb
Homo sapiens, Rat Genome Database disease ontology annotations

A congenital dyserythropoietic anemia characterized by neonatal jaundice, hyperbilirubinemia, and severe congenital hemolytic anemia requiring transfusionn and that has material basis in homozygous or compound heterozygous mutation in the KLF1 gene on chromosome 19p13.13.

Identifier: DOID:0051002
Synonyms: CDAN4B; CDA, type IVb
Parent terms: is a congenital dyserythropoietic anemia
Evidence codes: IAGP association of genotype and phenotype

Genes annotated directly (1):
- KLF1 (KLF transcription factor 1): IAGP from ClinVar; IAGP from OMIM; IAGP from ClinVar PMID:18487511; 1 more
